Organism: Homo sapiens
Source: miEAA, GO Annotations indirect mature

microRNAs (764):
hsa-miR-605-5p, hsa-miR-194-5p, hsa-miR-302c-5p, hsa-miR-6833-3p, hsa-miR-6883-5p, hsa-miR-548am-5p, hsa-miR-6865-3p, hsa-miR-6883-3p, hsa-miR-106a-3p, hsa-miR-127-5p, hsa-miR-192-5p, hsa-miR-617, hsa-miR-920, hsa-miR-3681-3p, hsa-miR-3127-3p, hsa-miR-541-3p, hsa-miR-26b-5p, hsa-miR-7854-3p, hsa-miR-30a-5p, hsa-miR-30d-5p, hsa-miR-34a-5p, hsa-miR-5682, hsa-miR-9500, hsa-miR-6513-3p, hsa-miR-409-3p,
hsa-miR-6505-5p, hsa-miR-92a-1-5p, hsa-miR-6716-5p, hsa-miR-520h, hsa-miR-4433a-5p, hsa-miR-4282, hsa-miR-503-5p, hsa-miR-4795-3p, hsa-miR-136-3p, hsa-miR-425-5p, hsa-miR-6126, hsa-miR-3161, hsa-miR-544b, hsa-miR-514b-3p, hsa-let-7a-3p, hsa-miR-522-3p, hsa-miR-6742-3p, hsa-let-7g-5p, hsa-miR-6878-5p, hsa-miR-1322, hsa-miR-548f-5p, hsa-miR-6511b-5p, hsa-miR-510-3p, hsa-miR-6073, hsa-miR-6758-3p,
hsa-miR-1255b-5p, hsa-miR-6769b-5p, hsa-miR-106b-5p, hsa-miR-16-5p, hsa-miR-4300, hsa-miR-4733-5p, hsa-miR-3658, hsa-miR-520d-3p, hsa-miR-381-3p, hsa-miR-548g-3p, hsa-miR-18b-5p, hsa-miR-517c-3p, hsa-miR-155-5p, hsa-miR-4714-3p, hsa-miR-1285-3p, hsa-miR-3614-5p, hsa-miR-4516, hsa-miR-300, hsa-miR-548aj-3p, hsa-miR-520f-5p, hsa-miR-4646-3p, hsa-miR-3689d, hsa-let-7e-5p, hsa-miR-619-5p, hsa-miR-620,
hsa-miR-4692, hsa-miR-642b-5p, hsa-miR-4252, hsa-miR-520c-3p, hsa-miR-6721-5p, hsa-let-7d-5p, hsa-miR-6757-3p, hsa-miR-4731-5p, hsa-miR-6785-5p, hsa-miR-148a-3p, hsa-miR-504-3p, hsa-miR-548ar-5p, hsa-miR-6090, hsa-miR-28-3p, hsa-miR-424-5p, hsa-miR-4524b-3p, hsa-miR-8485, hsa-miR-4638-3p, hsa-miR-510-5p, hsa-miR-4255, hsa-miR-4666a-3p, hsa-miR-302d-3p, hsa-miR-30c-5p, hsa-miR-548as-5p, hsa-miR-938,
hsa-miR-6506-5p, hsa-miR-2113, hsa-miR-302b-3p, hsa-miR-4649-3p, hsa-miR-4677-3p, hsa-miR-4311, hsa-miR-4520-3p, hsa-miR-6750-5p, hsa-let-7a-5p, hsa-miR-550a-3p, hsa-miR-4436b-5p, hsa-miR-215-5p, hsa-miR-548av-5p, hsa-miR-6746-5p, hsa-miR-7110-5p, hsa-miR-583, hsa-miR-4786-5p, hsa-miR-130b-5p, hsa-miR-23a-3p, hsa-miR-7856-5p, hsa-miR-3135b, hsa-miR-1252-5p, hsa-miR-6780a-5p, hsa-miR-6505-3p, hsa-let-7f-5p,
hsa-miR-7109-5p, hsa-miR-4775, hsa-miR-6759-5p, hsa-miR-6879-5p, hsa-miR-3689c, hsa-miR-3616-3p, hsa-miR-520b-3p, hsa-miR-3174, hsa-miR-4654, hsa-miR-5011-5p, hsa-miR-1910-3p, hsa-miR-4698, hsa-miR-3662, hsa-miR-32-3p, hsa-miR-8068, hsa-miR-4272, hsa-miR-4433a-3p, hsa-miR-483-3p, hsa-miR-4259, hsa-miR-1267, hsa-miR-301a-3p, hsa-miR-204-5p, hsa-miR-1243, hsa-miR-655-5p, hsa-miR-4500,
hsa-miR-3188, hsa-miR-4748, hsa-miR-4499, hsa-miR-216a-3p, hsa-miR-6894-5p, hsa-miR-874-3p, hsa-miR-143-3p, hsa-miR-4648, hsa-miR-30e-3p, hsa-miR-627-5p, hsa-miR-1468-3p, hsa-miR-7843-5p, hsa-miR-2114-5p, hsa-miR-3678-3p, hsa-miR-548k, hsa-miR-1-3p, hsa-miR-6864-5p, hsa-miR-3617-5p, hsa-miR-664b-3p, hsa-miR-6835-3p, hsa-miR-548ak, hsa-miR-6852-5p, hsa-miR-1266-3p, hsa-miR-675-5p, hsa-miR-4668-3p,
hsa-miR-6835-5p, hsa-miR-579-3p, hsa-miR-647, hsa-miR-548c-3p, hsa-miR-4770, hsa-miR-543, hsa-miR-4728-5p, hsa-miR-3150a-3p, hsa-miR-5588-3p, hsa-miR-4728-3p, hsa-miR-145-5p, hsa-miR-6500-3p, hsa-miR-6796-3p, hsa-miR-4265, hsa-miR-4742-3p, hsa-miR-640, hsa-miR-4483, hsa-miR-6504-3p, hsa-miR-548l, hsa-miR-3125, hsa-miR-3605-3p, hsa-miR-6886-3p, hsa-miR-6074, hsa-miR-223-3p, hsa-miR-3652,
hsa-miR-1226-3p, hsa-miR-200c-5p, hsa-miR-548a-5p, hsa-miR-6762-3p, hsa-miR-4504, hsa-miR-423-3p, hsa-miR-4465, hsa-miR-19b-3p, hsa-miR-125a-3p, hsa-miR-4537, hsa-miR-5197-5p, hsa-miR-330-3p, hsa-miR-570-5p, hsa-miR-363-3p, hsa-miR-3117-5p, hsa-miR-224-3p, hsa-miR-6859-5p, hsa-miR-92a-3p, hsa-miR-7977, hsa-miR-30d-3p, hsa-miR-6849-3p, hsa-miR-6834-5p, hsa-miR-6817-3p, hsa-miR-548j-5p, hsa-miR-3924,
hsa-miR-520e-3p, hsa-miR-6808-3p, hsa-miR-877-5p, hsa-miR-548at-5p, hsa-miR-10a-5p, hsa-miR-3926, hsa-miR-548x-3p, hsa-miR-486-3p, hsa-miR-370-5p, hsa-miR-144-3p, hsa-miR-25-3p, hsa-miR-1255a, hsa-miR-342-3p, hsa-miR-3943, hsa-miR-6878-3p, hsa-miR-495-3p, hsa-miR-548b-5p, hsa-miR-889-5p, hsa-miR-6778-3p, hsa-miR-3187-5p, hsa-miR-3166, hsa-miR-3689a-3p, hsa-miR-577, hsa-miR-4742-5p, hsa-miR-548ap-5p,
hsa-miR-200b-5p, hsa-miR-548x-5p, hsa-miR-3664-3p, hsa-miR-8055, hsa-miR-4528, hsa-miR-508-5p, hsa-miR-608, hsa-miR-651-5p, hsa-miR-494-3p, hsa-miR-2467-3p, hsa-miR-526b-5p, hsa-miR-4650-5p, hsa-miR-3927-3p, hsa-miR-3154, hsa-miR-410-3p, hsa-miR-939-3p, hsa-miR-24-2-5p, hsa-miR-4763-3p, hsa-miR-556-5p, hsa-miR-4430, hsa-miR-935, hsa-miR-4797-5p, hsa-miR-3908, hsa-miR-98-3p, hsa-miR-3942-3p,
hsa-miR-570-3p, hsa-let-7f-2-3p, hsa-miR-98-5p, hsa-miR-5688, hsa-miR-3175, hsa-miR-450a-2-3p, hsa-miR-519d-3p, hsa-miR-4789-5p, hsa-miR-1277-5p, hsa-miR-6873-3p, hsa-miR-4434, hsa-miR-1185-1-3p, hsa-miR-6836-3p, hsa-miR-376c-3p, hsa-miR-6778-5p, hsa-miR-5692a, hsa-miR-129-5p, hsa-miR-4753-3p, hsa-miR-6779-5p, hsa-miR-339-5p, hsa-miR-548az-5p, hsa-miR-3934-5p, hsa-miR-373-3p, hsa-miR-3613-5p, hsa-miR-548d-5p,
hsa-let-7b-3p, hsa-miR-766-3p, hsa-miR-105-3p, hsa-miR-541-5p, hsa-miR-612, hsa-miR-654-5p, hsa-miR-651-3p, hsa-miR-7160-5p, hsa-miR-1228-5p, hsa-miR-1245b-3p, hsa-miR-6715a-3p, hsa-miR-1207-5p, hsa-miR-6516-5p, hsa-miR-377-5p, hsa-miR-150-5p, hsa-miR-20b-5p, hsa-let-7f-1-3p, hsa-miR-548an, hsa-miR-1180-3p, hsa-miR-24-1-5p, hsa-miR-1294, hsa-miR-4729, hsa-miR-208b-3p, hsa-miR-3929, hsa-miR-454-3p,
hsa-miR-4649-5p, hsa-miR-92a-2-5p, hsa-miR-517b-3p, hsa-miR-4322, hsa-miR-6770-5p, hsa-miR-6502-3p, hsa-miR-6822-5p, hsa-miR-548ad-5p, hsa-miR-3611, hsa-miR-124-3p, hsa-miR-6790-3p, hsa-let-7i-5p, hsa-miR-6799-5p, hsa-miR-8081, hsa-miR-548ag, hsa-miR-340-5p, hsa-miR-6086, hsa-miR-320e, hsa-miR-3916, hsa-miR-504-5p, hsa-miR-1228-3p, hsa-miR-27b-3p, hsa-miR-6734-5p, hsa-miR-15b-5p, hsa-miR-548bb-5p,
hsa-miR-205-5p, hsa-miR-6512-3p, hsa-miR-4678, hsa-miR-4735-3p, hsa-miR-17-5p, hsa-miR-6895-3p, hsa-miR-30e-5p, hsa-miR-19a-3p, hsa-miR-6842-5p, hsa-miR-4767, hsa-miR-338-5p, hsa-miR-937-5p, hsa-miR-548ai, hsa-miR-1324, hsa-miR-578, hsa-miR-6733-3p, hsa-miR-610, hsa-miR-539-3p, hsa-miR-764, hsa-miR-377-3p, hsa-miR-200a-5p, hsa-miR-495-5p, hsa-miR-6732-3p, hsa-miR-4711-3p, hsa-miR-4305,
hsa-miR-4293, hsa-miR-6729-5p, hsa-miR-548ay-5p, hsa-miR-130a-3p, hsa-miR-548t-5p, hsa-miR-1270, hsa-miR-3609, hsa-miR-18a-5p, hsa-miR-6763-5p, hsa-miR-5699-3p, hsa-miR-3666, hsa-miR-513a-5p, hsa-miR-4762-5p, hsa-miR-151a-3p, hsa-miR-4768-3p, hsa-miR-429, hsa-miR-454-5p, hsa-miR-2052, hsa-miR-106a-5p, hsa-miR-301b-3p, hsa-miR-302e, hsa-miR-372-3p, hsa-miR-6854-5p, hsa-miR-1343-5p, hsa-miR-200b-3p,
hsa-miR-3157-3p, hsa-miR-4708-5p, hsa-miR-4531, hsa-miR-202-3p, hsa-miR-329-5p, hsa-miR-5680, hsa-miR-3937, hsa-miR-4646-5p, hsa-miR-561-3p, hsa-miR-4776-3p, hsa-miR-6769a-5p, hsa-miR-3162-5p, hsa-miR-3689b-3p, hsa-miR-548aq-5p, hsa-miR-5696, hsa-miR-4438, hsa-miR-484, hsa-miR-4769-5p, hsa-miR-3692-3p, hsa-miR-615-3p, hsa-miR-6783-3p, hsa-miR-4694-3p, hsa-miR-7973, hsa-miR-3149, hsa-miR-642a-3p,
hsa-miR-6089, hsa-miR-6860, hsa-miR-432-3p, hsa-miR-6769b-3p, hsa-miR-190a-3p, hsa-miR-95-5p, hsa-miR-4464, hsa-miR-7-5p, hsa-miR-96-5p, hsa-miR-367-3p, hsa-miR-3121-5p, hsa-miR-4277, hsa-miR-324-5p, hsa-miR-641, hsa-miR-6076, hsa-miR-3613-3p, hsa-miR-335-5p, hsa-miR-4711-5p, hsa-miR-30c-2-3p, hsa-miR-1226-5p, hsa-miR-6829-3p, hsa-miR-432-5p, hsa-miR-4269, hsa-miR-6715b-5p, hsa-miR-208a-5p,
hsa-miR-6511a-5p, hsa-miR-33b-5p, hsa-miR-6509-3p, hsa-miR-28-5p, hsa-miR-548aq-3p, hsa-miR-6499-3p, hsa-miR-2909, hsa-miR-103a-3p, hsa-miR-4470, hsa-miR-6752-5p, hsa-miR-942-3p, hsa-miR-29b-3p, hsa-miR-203b-3p, hsa-miR-3065-3p, hsa-miR-6884-5p, hsa-miR-499a-5p, hsa-miR-186-5p, hsa-miR-4266, hsa-miR-3714, hsa-let-7c-5p, hsa-miR-548ae-3p, hsa-miR-526b-3p, hsa-miR-208a-3p, hsa-miR-5007-3p, hsa-miR-3151-5p,
hsa-miR-6810-5p, hsa-miR-26a-5p, hsa-miR-1182, hsa-miR-200c-3p, hsa-miR-552-5p, hsa-miR-4798-3p, hsa-miR-101-3p, hsa-miR-6771-5p, hsa-miR-571, hsa-miR-548w, hsa-miR-4267, hsa-miR-1343-3p, hsa-miR-3945, hsa-miR-5690, hsa-miR-214-5p, hsa-miR-4665-5p, hsa-miR-3190-5p, hsa-miR-298, hsa-miR-4466, hsa-miR-4793-3p, hsa-miR-93-5p, hsa-miR-7110-3p, hsa-miR-6736-3p, hsa-miR-7151-3p, hsa-miR-142-3p,
hsa-miR-331-3p, hsa-miR-6871-3p, hsa-miR-888-5p, hsa-miR-3650, hsa-miR-6803-5p, hsa-miR-6809-3p, hsa-miR-2110, hsa-miR-887-5p, hsa-miR-3713, hsa-miR-198, hsa-miR-122-5p, hsa-miR-921, hsa-miR-6791-3p, hsa-miR-6715b-3p, hsa-miR-512-5p, hsa-miR-4478, hsa-miR-372-5p, hsa-miR-590-3p, hsa-miR-548n, hsa-miR-378c, hsa-miR-8077, hsa-miR-6781-3p, hsa-miR-6134, hsa-miR-6879-3p, hsa-miR-5580-3p,
hsa-miR-5094, hsa-miR-4295, hsa-miR-5689, hsa-miR-4768-5p, hsa-miR-7-2-3p, hsa-miR-517a-3p, hsa-miR-197-3p, hsa-miR-6818-3p, hsa-miR-208b-5p, hsa-miR-27a-3p, hsa-miR-6720-3p, hsa-miR-1305, hsa-miR-7850-5p, hsa-miR-3654, hsa-miR-520g-3p, hsa-miR-32-5p, hsa-miR-6726-5p, hsa-miR-7162-3p, hsa-miR-383-3p, hsa-miR-5189-5p, hsa-miR-6788-5p, hsa-miR-335-3p, hsa-miR-1276, hsa-miR-548c-5p, hsa-miR-346,
hsa-miR-514a-3p, hsa-miR-9-5p, hsa-miR-3620-3p, hsa-miR-149-3p, hsa-miR-23b-3p, hsa-miR-1297, hsa-miR-324-3p, hsa-miR-744-5p, hsa-miR-4697-3p, hsa-miR-939-5p, hsa-miR-4256, hsa-miR-128-3p, hsa-miR-4696, hsa-miR-4644, hsa-miR-501-5p, hsa-miR-142-5p, hsa-miR-30b-3p, hsa-miR-548ah-5p, hsa-miR-4306, hsa-miR-3133, hsa-miR-5010-3p, hsa-miR-6856-3p, hsa-miR-205-3p, hsa-miR-8085, hsa-miR-4477a,
hsa-miR-7114-3p, hsa-miR-4268, hsa-miR-548aj-5p, hsa-miR-491-5p, hsa-miR-6831-5p, hsa-miR-6077, hsa-miR-382-3p, hsa-miR-216b-3p, hsa-miR-3183, hsa-miR-1233-3p, hsa-miR-4663, hsa-miR-559, hsa-miR-656-3p, hsa-miR-1275, hsa-miR-520a-3p, hsa-miR-218-5p, hsa-miR-2682-3p, hsa-miR-376a-2-5p, hsa-miR-7-1-3p, hsa-miR-192-3p, hsa-miR-5699-5p, hsa-miR-152-3p, hsa-miR-21-5p, hsa-miR-548m, hsa-miR-320a-3p,
hsa-miR-5590-3p, hsa-miR-4463, hsa-miR-548au-5p, hsa-miR-542-3p, hsa-miR-758-3p, hsa-miR-20a-5p, hsa-miR-3145-5p, hsa-miR-7703, hsa-miR-548y, hsa-miR-34a-3p, hsa-miR-1278, hsa-miR-3163, hsa-miR-8067, hsa-miR-222-3p, hsa-miR-130b-3p, hsa-miR-1224-3p, hsa-miR-509-3p, hsa-miR-593-3p, hsa-miR-30b-5p, hsa-miR-548i, hsa-miR-221-3p, hsa-miR-148b-3p, hsa-miR-6088, hsa-miR-4746-3p, hsa-miR-4323,
hsa-miR-4757-5p, hsa-miR-4486, hsa-miR-4635, hsa-miR-451b, hsa-miR-4433b-5p, hsa-miR-488-3p, hsa-miR-7843-3p, hsa-miR-6751-5p, hsa-miR-345-5p, hsa-miR-597-3p, hsa-miR-539-5p, hsa-miR-584-3p, hsa-miR-4307, hsa-miR-485-5p, hsa-miR-149-5p, hsa-miR-4296, hsa-miR-449b-3p, hsa-miR-873-5p, hsa-miR-423-5p, hsa-miR-1304-5p, hsa-miR-4684-5p, hsa-miR-3606-5p, hsa-miR-24-3p, hsa-miR-4695-5p, hsa-miR-1827,
hsa-miR-4683, hsa-miR-139-5p, hsa-miR-6864-3p, hsa-miR-551b-5p, hsa-miR-100-5p, hsa-miR-6744-3p, hsa-miR-30c-1-3p, hsa-miR-302c-3p, hsa-miR-4284, hsa-miR-4458, hsa-miR-20b-3p, hsa-miR-4735-5p, hsa-miR-3672, hsa-miR-193b-3p, hsa-miR-7158-3p, hsa-miR-378a-5p, hsa-miR-30a-3p, hsa-miR-888-3p, hsa-miR-302a-3p, hsa-miR-3679-3p, hsa-miR-4764-5p, hsa-miR-500a-3p, hsa-miR-29c-3p, hsa-miR-1273h-5p, hsa-miR-1293,
hsa-miR-6796-5p, hsa-miR-6730-3p, hsa-miR-186-3p, hsa-miR-665, hsa-miR-185-5p, hsa-miR-5703, hsa-miR-33a-5p, hsa-miR-6726-3p, hsa-miR-6731-5p, hsa-let-7b-5p, hsa-miR-18a-3p, hsa-miR-493-3p, hsa-miR-16-1-3p, hsa-miR-10b-5p, hsa-miR-8054, hsa-miR-548ab, hsa-miR-6797-3p, hsa-miR-92b-3p, hsa-miR-5089-5p, hsa-miR-296-3p, hsa-miR-6812-3p, hsa-miR-890, hsa-miR-1253, hsa-miR-6892-3p, hsa-miR-5100,
hsa-miR-1225-3p, hsa-miR-126-5p, hsa-miR-6720-5p, hsa-miR-4536-3p, hsa-miR-6825-5p, hsa-miR-4761-3p, hsa-miR-6508-5p, hsa-miR-4421, hsa-miR-3143, hsa-miR-604, hsa-miR-3668, hsa-miR-4721, hsa-miR-548h-5p, hsa-miR-371a-5p, hsa-miR-944, hsa-miR-1180-5p, hsa-miR-6821-3p, hsa-miR-4632-5p, hsa-miR-5192, hsa-miR-6756-3p, hsa-miR-5001-3p, hsa-miR-4743-5p, hsa-miR-4433b-3p, hsa-miR-4651, hsa-miR-4524a-3p,
hsa-miR-6888-5p, hsa-miR-548av-3p, hsa-miR-661, hsa-miR-204-3p, hsa-miR-548p, hsa-miR-4788, hsa-miR-361-3p, hsa-miR-4436b-3p, hsa-miR-5589-5p, hsa-miR-6750-3p, hsa-miR-642b-3p, hsa-miR-548s, hsa-let-7c-3p, hsa-miR-548g-5p, hsa-miR-1233-5p, hsa-miR-512-3p, hsa-miR-7106-5p, hsa-miR-548o-5p, hsa-miR-6857-5p, hsa-miR-767-5p, hsa-miR-7159-3p, hsa-miR-548ae-5p, hsa-miR-548aw, hsa-miR-4723-3p, hsa-miR-367-5p,
hsa-miR-548ba, hsa-miR-5591-5p, hsa-miR-5584-5p, hsa-miR-496, hsa-miR-5683, hsa-miR-4803, hsa-miR-4316, hsa-miR-29a-3p, hsa-miR-2117, hsa-miR-4680-5p, hsa-miR-4514, hsa-miR-1185-2-3p, hsa-miR-6827-5p, hsa-miR-6735-5p

microRNA set: ribonucleoprotein complex binding (GO:0043021)
